Organism: Homo sapiens
Source: ChEA3 tissue library, cervix
Content: genes co-expressed with the factor in samples of this tissue

Co-expressed genes (300):
SNX8, PIAS4, ARL8A, RAB5C, RP11-977G19.10, PMF1, EFNA3, PDK2, ISOC2, NUDT1, NOG, SGF29, UBALD2, ENKD1, ELF4, PMF1-BGLAP, SIRT6, GDE1, ZNF511, AC006011.4, CHERP, PWWP2B, ZNF444, MRPL4, SH3GL1,
AC112497.1, TICAM1, RILP, LMTK3, NOB1, CCDC124, ICAM3, ZBTB7A, MBD6, ZNF219, KCTD15, RBM42, ZNF775, DPP9, FBRSL1, AC005077.14, NFIC, RAB8A, FLYWCH2, RNF220, CSK, UBQLN4P1, CRTC2, NUDT4B, NUDT4P2,
MIF, CAPNS1, GADD45GIP1, SPRYD3, GLYR1, NDUFB7, ZNF777, ATN1, EMC10, ORAI1, DDX54, NACC1, HMG20B, FXYD5, BRD3, TXNDC11, TFAP4, EIF3G, COTL1, ZNF579, BARX1, CH507-9B2.1, WBP1LP2, MUC17, RRAS,
CDC37, PGLS, MAPRE2, PPAN-P2RY11, OTX1, HSPBP1, ABCF1, HNF4A, PAF1, IQCE, MED19, C1QL1, CCL26, CHMP4B, MS4A4E, ZNF865, CCDC86, BABAM1, CRIP1, ASPHD1, MAP2K2, SCAF1, ATP6V0C, PLK1, RAB11B,
PEMT, ZNF836, SLC25A6, SLC22A2, ZNF385A, SPATC1L, MAP2K7, CDH7, RP13-128O4.3, SAP30, RTL8A, CTD-2369P2.12, SRM, SPINDOC, TRIR, PITX1, CCDC166, NFKBIB, SGTA, ATXN2L, ODAD3, NR1H2, SSTR5, ABC13-48559800H2.1, B9D2,
PPP1R14B, TWNK, ARHGDIA, RP11-80H5.5, BAP1, TCEA3, TCF3, TNNC1, AC002310.17, CTU1, CYB5R3, FOXP4, RAD23A, MRPL28, ZNF296, EFNA2, LRP3, GNG3, RP11-475E11.9, NAGPA, ZNF282, KXD1, CNGB1, SAMD10, TLX3,
FSCN1, KRTAP5-1, DMTN, UBAP2L, SOX12, ZNF768, UQCC4, SETD1A, ZNRF2P1, PFN1, SAMD1, SOX18, KRTCAP2, ASPRV1, HRAS, FAM81A, HEY2, ZC3H18, STXBP2, PRR12, OTUD7A, MED25, GNRHR2P1, KLHL26, ZNF792,
FARSA, RPL7AP66, TTC9B, RPS16, MTX1LP, PRKCD, MAP1S, GATA2, NUMBL, KLC2, ZNF653, SF3A2, MED15P9, KCNT1, SHROOM1, RNF122, DOK1, MAST3, POLR2L, TUBGCP2, PEX14, KLHL34, MRPS34, SH3GL3, GATA6,
DPF3, LLNLR-304A6.2, MRPL16, GSK3A, ADRB1, AFMID, KLF18, CARM1, CAMSAP3, FKBP8, LYPD3, USP27X, MRPL12, MEF2B, RNF208, SIX2, ZNF384, USF1, CLPTM1, PPDPF, NAIF1, ZNF358, TEAD4, GAPDHP68, MRPL34,
PIERCE1, ATP5MF-PTCD1, AC068134.10, RNF44, RPL18, RP11-1021N1.1, FBL, EFHD2, GRIN2D, RNASEH1, B4GALT2, POMGNT2, SIX3, HMGN1P16, MSLNL, SF3B4, MTA2, BTBD2, RP11-820K3.2, FAM222B, SF3A1, KLHDC1, RFX1, TAF6, TMEM92,
ALG3, TESC, MCRIP2P1, ATP5MC2P4, NKX3-1, CMTM1, DCAKD, P2RY11, PTPN18, GATAD2A, RP11-350G24.2, CBX3P9, RP1-203P18.1, DOHH, RNF5P1, NT5C3B, ZNF628, OR2A2, DNAJB5P1, PAK4, EPN1, ZNF683, CT45A9, KRT18P36, RP11-638L3.4,
MRPL10, BCLAF1P2, HABP2, CT45A8, SLC36A3, EMC8, RP11-788M5.3, MARK2, MYADML, CD3G, HSPB1, SLC41A1, PHB1, NICOL1, CPLX1, FOXJ1, FHL3, XYLT2, GFY, UBE2D4, ARHGAP44, PPAN, FIS1, CTD-2550O8.5, PRKCSH

Transcription factor: SP2 (Sp2 transcription factor)
